Organism: Gallus gallus
Source: miEAA, miRBase Seed family mature

microRNAs (1):
- gga-miR-199b

microRNA set: AGUAGUC
